IRF7 human tf ARCHS4 coexpression
Homo sapiens, Enrichr library ARCHS4 TFs Coexp

Set type: genes whose expression correlates most with the named gene across public RNA-seq samples
Resource: http://amp.pharm.mssm.edu/archs4

Genes (299):
ABCA7, ABCD1, ABTB1, AC018755.18, ACOD1, ACSL1, ADAM8, ADAR, ADGRE5, ADGRG3, ADORA2A, ALOX5, AP5B1, APOBEC3A, APOL3, AQP9, ARAP1, ARHGAP27, ARHGAP30, ARHGAP4, ARHGAP45, ARHGAP9, ARHGEF1, ARID5A, ARRB2,
ARSA, ATG16L2, BATF2, BCL3, BST2, C19orf38, CASP1, CCDC88B, CCR1, CCR5, CD274, CD40, CD53, CEACAM3, CEBPB, CFP, CIMAP1B, CLEC4D, CLEC4E, CMPK2, CORO1A, CSF2RB, CSK, CXCL10, CXCR1,
CXCR2, CYBA, CYBC1, CYTH1, CYTH4, DDX60L, DHX58, DOK3, DTX3L, DUSP5, EFHD2, EHD1, ELL, EPSTI1, ETV7, FCER1G, FCGR3A, FERMT3, FFAR2, FFAR3, FGD2, FGD3, FGR, FLOT2, FMNL1,
FPR1, GBP1, GBP2, GIMAP8, GLT1D1, GMIP, GNAI2, GPR132, GPSM3, GRAMD1A, GRK2, GRN, GSDMD, HAPLN3, HCAR2, HCK, HCLS1, HELZ2, HERC5, HK3, HLA-A, HLA-B, HLA-C, HLA-DRB1, HLA-E,
HLX, ICAM1, ICAM3, IDO1, IFI35, IFI44, IFI44L, IFI6, IFIH1, IFIT1, IFIT2, IFIT3, IFITM2, IFITM3, IL10RA, IL15RA, IL17RA, IL1RN, IL27, IL4I1, IRF1, IRF2, IRF5, IRF8, IRF9,
ISG15, ISG20, ITGAX, ITGB2, JAK3, LAP3, LAPTM5, LGALS9, LILRA3, LILRA5, LILRA6, LILRB1, LILRB2, LILRB3, LILRB4, LITAF, LRCH4, LRP10, LRRC25, LSP1, LY6E, LYN, MAP3K11, MAPKAPK2, MGAT1,
MMP25, MOB3A, MSRB1, MVP, MX1, MYD88, MYO1F, MYO1G, MYO9B, N4BP1, NADK, NAGK, NAPA, NBEAL2, NCF1, NCF1B, NCF1C, NCF2, NCF4, NFAM1, NFKB1, NFKB2, NFKBIE, NINJ1, NLRC5,
NOD2, NTNG2, OAS1, OAS2, OAS3, OASL, OGFR, OR52K3P, OSCAR, PARP10, PARP12, PARP14, PARP9, PARVG, PIK3AP1, PIK3CD, PIK3R5, PILRA, PIM3, PLEKHO1, PLEKHO2, PML, PPM1M, PPP1R18, PRKCD,
PRKD2, PSTPIP1, PTK2B, PTPN6, R3HDM4, RAB24, RAB43, RAC2, RASAL3, RASGRP4, RELB, RHBDF2, RHOG, RIGI, RIPK3, RNASET2, RNF19B, RNPEPL1, RP4-669L17.8, RPS6KA1, RSAD2, RUNX3, S1PR4, SAMD9, SAMD9L,
SAP25, SBNO2, SCO2, SCT, SECTM1, SEMA4A, SH3BP1, SHFL, SHISA5, SHKBP1, SIGLEC1, SIGLEC14, SIGLEC5, SIGLEC9, SIPA1, SLAMF7, SLC12A9, SLC15A3, SLC2A6, SLC31A2, SMAP2, SNX20, SOCS1, SOCS3, SP110,
SPI1, SQOR, STAT1, STAT2, STAT6, STK40, STX11, STXBP2, TAP1, TAP2, TCIRG1, TFEB, TGFB1, THEMIS2, TICAM1, TLR2, TLR7, TLR8, TMEM140, TNFAIP2, TNFRSF14, TNFRSF1B, TNFSF10, TNIP1, TRADD,
TRAF1, TRANK1, TRAPPC14, TRIM21, TRIM22, TRIM25, TYK2, TYMP, TYROBP, UBA7, UBALD2, UNC13D, UNC93B1, USP18, VASP, VAV1, VSIR, WAS, XPO6, XXBAC-BPG246D15.9, ZBP1, ZC3H12A, ZDHHC18, ZNFX1
